Organism: Drosophila melanogaster
Source: FlyEnrichr library GO Biological Process 2018
Set type: genes annotated to a Gene Ontology biological process

Genes (106):
- CG11726 (uncharacterized protein)
- CG13364 (uncharacterized protein)
- CG16824 (uncharacterized protein)
- CG8635 (uncharacterized protein)
- eIF3m (eukaryotic translation initiation factor 3 subunit m)
- eIF4B (eukaryotic translation initiation factor 4B)
- eIF4H1 (eukaryotic translation initiation factor 4H1)
- eIF4H2 (eukaryotic translation initiation factor 4H2)
- eRF1 (eukaryotic translation release factor 1)
- eRF3 (eukaryotic translation release factor 3)
- mRpL2 (mitochondrial ribosomal protein L2)
- RpL10 (Ribosomal protein L10)
- RpL10Aa (Ribosomal protein L10Aa)
- RpL10Ab (Ribosomal protein L10Ab)
- RpL11 (Ribosomal protein L11)
- RpL12 (Ribosomal protein L12)
- RpL13 (Ribosomal protein L13)
- RpL13A (Ribosomal protein L13A)
- RpL14 (Ribosomal protein L14)
- RpL15 (Ribosomal protein L15)
- RpL17 (Ribosomal protein L17)
- RpL18 (Ribosomal protein L18)
- RpL18A (Ribosomal protein L18A)
- RpL19 (Ribosomal protein L19)
- RpL21 (Ribosomal protein L21)
- RpL22 (Ribosomal protein L22)
- RpL22-like (Ribosomal protein L22-like)
- RpL23 (Ribosomal protein L23)
- RpL23A (Ribosomal protein L23A)
- RpL24 (Ribosomal protein L24)
- RpL24-like (Ribosomal protein L24-like)
- RpL26 (Ribosomal protein L26)
- RpL27 (Ribosomal protein L27)
- RpL27A (Ribosomal protein L27A)
- RpL28 (Ribosomal protein L28)
- RpL29 (Ribosomal protein L29)
- RpL3 (Ribosomal protein L3)
- RpL30 (Ribosomal protein L30)
- RpL31 (Ribosomal protein L31)
- RpL32 (Ribosomal protein L32)
- RpL34a (Ribosomal protein L34a)
- RpL34b (Ribosomal protein L34b)
- RpL35 (Ribosomal protein L35)
- RpL35A (Ribosomal protein L35A)
- RpL36 (Ribosomal protein L36)
- RpL36A (Ribosomal protein L36A)
- RpL37-2 (Ribosomal protein L37-2)
- RpL37-1 (Ribosomal protein L37-1)
- RpL37A (Ribosomal protein L37A)
- RpL38 (Ribosomal protein L38)
- RpL39 (Ribosomal protein L39)
- RpL4 (Ribosomal protein L4)
- RpL40 (Ribosomal protein L40)
- RpL41 (Ribosomal protein L41)
- RpL5 (Ribosomal protein L5)
- RpL6 (Ribosomal protein L6)
- RpL7 (Ribosomal protein L7)
- RpL7-like (Ribosomal protein L7-like)
- RpL7A (Ribosomal protein L7A)
- RpL8 (Ribosomal protein L8)
- RpL9 (Ribosomal protein L9)
- RpLP0 (Ribosomal protein LP0)
- RpLP0-like (Ribosomal protein LP0-like)
- RpLP1 (Ribosomal protein LP1)
- RpLP2 (Ribosomal protein LP2)
- RpS10a (Ribosomal protein S10a)
- RpS10b (Ribosomal protein S10b)
- RpS11 (Ribosomal protein S11)
- RpS12 (Ribosomal protein S12)
- RpS13 (Ribosomal protein S13)
- RpS14a (Ribosomal protein S14a)
- RpS14b (Ribosomal protein S14b)
- RpS15 (Ribosomal protein S15)
- RpS15Aa (Ribosomal protein S15Aa)
- RpS15Ab (Ribosomal protein S15Ab)
- RpS16 (Ribosomal protein S16)
- RpS17 (Ribosomal protein S17)
- RpS18 (Ribosomal protein S18)
- RpS19a (Ribosomal protein S19a)
- RpS19b (Ribosomal protein S19b)
- RpS2 (Ribosomal protein S2)
- RpS20 (Ribosomal protein S20)
- RpS21 (Ribosomal protein S21)
- RpS23 (Ribosomal protein S23)
- RpS24 (Ribosomal protein S24)
- RpS25 (Ribosomal protein S25)
- RpS26 (Ribosomal protein S26)
- RpS27 (Ribosomal protein S27)
- RpS27A (Ribosomal protein S27A)
- RpS28-like (Ribosomal protein S28-like)
- RpS28a (Ribosomal protein S28a)
- RpS28b (Ribosomal protein S28b)
- RpS29 (Ribosomal protein S29)
- RpS3 (Ribosomal protein S3)
- RpS30 (Ribosomal protein S30)
- RpS3A (Ribosomal protein S3A)
- RpS4 (Ribosomal protein S4)
- RpS5a (Ribosomal protein S5a)
- RpS5b (Ribosomal protein S5b)
- RpS6 (Ribosomal protein S6)
- RpS7 (Ribosomal protein S7)
- RpS8 (Ribosomal protein S8)
- RpS9 (Ribosomal protein S9)
- sta (stubarista)
- Trm7-32 (tRNA methyltransferase 7-32)
- Trm7-34 (tRNA methyltransferase 7-34)

Gene set: cytoplasmic translation (GO:0002181)
